Transcription factor: HNF4G (hepatocyte nuclear factor 4 gamma)
Species: Homo sapiens
Database: ChEA3 tissue library, pancreas
Content: genes co-expressed with the factor in samples of this tissue

Co-expressed genes (300):
RP11-21I4.3, IGHV3OR16-8, RPL39P28, TRAJ25, SLC25A24P2, TRAV10, RP11-296I10.5, XXBAC-BPG16N22.5, RP11-807E13.2, UBE2Q2P9, IGHV3-19, MTND4P27, CTA-150C2.20, CSF2RBP1, SATL1, TRAV19, AC002075.3, CT45A6, RP11-87N3.6, RP1-169K13.3, COX6CP17, EDDM3CP, RP11-44N21.2, RP11-470B22.1, RP11-95I19.1,
RPS20P20, RP11-550I24.3, H1-8, NBPF4, GSTM5P1, AC092638.1, RP11-220H4.6, RP11-180P8.4, MTCO1P8, IGKV3D-15, CTD-2319I12.9, RP11-548K12.8, OR51Q1, ST13P14, TRBV15, AC093166.2, RP11-20L24.1, TIMM9P1, RP1-179P9.3, ZNF37CP, RP5-1061H20.3, MTND1P36, PGBD4P3, ELOA3BP, MTND4P6,
HMGN1P7, IGHV1OR15-3, P2RY14, CTD-2545M3.6, IGKV1D-12, AC079781.5, AC006077.4, RBM22P4, SLURP1, AC004899.3, GBP5, AL022578.1, NBPF22P, UGT1A13P, SLC2A3P2, RP11-467L19.8, TRAV2, CTC-575C13.4, SUMO2P10, KMT5AP1, TRBV18, TRAV25, RP1-200G19.1, RP3-369A17.6, RP5-1099C19.2,
MAP1LC3BP1, TRBJ2-4, CCDC42, CTD-2553L13.7, KIR3DL1, GBP1, CTD-2224J9.7, SEC11B, ACTL9, TRAV13-2, IGKV1OR10-1, RP11-1H15.1, TRBV6-2, CEACAMP1, IGHV4-55, IGLV4-60, AC006461.2, PPP1R14BP5, NCF2, TRBV4-3, CHCHD2P11, DGAT2L7P, RP11-169K17.2, CTD-2024I7.1, S100A8,
BNIP3P15, PRADC1P1, SLC46A2, RP11-248J23.7, MICD, DAZL, AIM2, HCG22, RP11-255E6.5, RCC2P4, OR51I1, GBP2, CH17-60O17.7, RP11-115P21.1, TRBV5-4, LIPJ, IGHV1-67, RP11-468E2.6, CLC, VPS25P1, ACOD1, H2AC10P, SOWAHD, FPR2, CFL1P6,
AL365273.1, FCGR3B, NAT8, IGLV2-23, CT45A3, ATP6V1G1P7, RP11-494O16.3, S100A9, BZW1P1, AC019084.7, RP11-95J11.1, CD300E, GAGE12H, LRRIQ4, PASD1, CTD-2194F4.2, ASS1P5, LILRA3, OR8G5, PVALEF, TRBV20-1, GNLY, APOL3, RPL37AP1, PZP,
NPM1P25, AC004840.8, C9, ADAM21P1, SETP12, CX3CR1, HMGN1P36, GIMAP4, AC005042.2, RP13-279N23.2, CEACAM3, SNX18P10, IGHV4-61, FCGR1A, TRAV8-2, SLAMF7, CTD-2587H24.4, IRF1, ACTB, FCN1, DEFA1, RP11-339F13.2, ALDH7A1P1, RANP5, AC109829.1,
NHERF2, TKTL1, FAM170B, CTD-3141N22.1, CD52, LSP1, AL078584.1, FGR, CD300LF, GIMAP6, XXBAC-BPG111L9.8, ZNF366, HLA-DPB1, AIF1, MYO1G, TMEM71, NCF1, CALHM6, CCDC69, PRSS57, MNDA, XKR3, APOBEC3A, MYOM2, C8orf89,
TPO, NHSL2, EPSTI1, TRAT1, SKA2P1, STX11, PTTG3P, AKNA, RP11-187C18.4, LCP2, PAGE1, RP5-878I13.2, RP11-178L8.4, PTPRCAP, AQP9, EIF3CL, MXD1, UBTFL5, C1orf115, SPDYE22P, HCLS1, STARD5, PCNPP1, NKG7, OR5AO1P,
RP11-22B10.3, DTX3L, PLAC8, XAGE2, ABI3, WAS, SNRPCP19, FRAT2, TBX21, PTPN6, KLF2, PRF1, ARHGAP30, LCP1, CAMP, GIMAP5, TFEC, RP11-62J1.3, RP11-46I1.2, GIMAP7, FUT7, TUT7, H3C11, RP11-1021N1.1, GIMAP1,
TNF, MFAP1, AC009950.1, OR2B2, CTD-2007N20.1, THEMIS2, RP11-548K23.11, RP11-371E8.4, RP5-874C20.8, FMO2, PCOTH, C1orf162, SPI1, TRIM34, GCA, AC109631.1, LHX8, MYD88, MATK, IGLV6-57, TCL1A, HCK, JAML, NCF4, FGFBP2,
IGLV8-61, RP11-571M6.15, TAGAP, HOXD8, IRF2, IRF8, IL22RA2, CTSS, C14orf180, LILRA1, H2AC16, RP11-173A8.2, DEF6, ITGA4, APBB1IP, GPR65, GIT2, IGHV4-34, LRRK2, LRRC25, RIPOR2, TXNIP, S100A12, LAX1, DOCK8
